GO term: death domain binding
Species: Macaca mulatta
Database: Gene Ontology annotations
Description: Binding to a death domain of a protein. The death domain (DD) is a homotypic protein interaction module composed of a bundle of six alpha-helices. DD bind each other forming oligomers. Some DD-containing proteins are involved in the regulation of apoptosis and inflammation through their activation of caspases and NF-kappaB.
Identifier: GO:0070513
Parent terms: is a protein domain specific binding
Child terms with annotated genes: BH3 domain binding (5)
Aspect: molecular function
Evidence codes: IEA electronic annotation

Genes annotated directly: enables, IEA (4):
- CRADD (CASP2 and RIPK1 domain containing adaptor with death domain)
- RIPK1 (receptor interacting serine/threonine kinase 1)
- TRADD (TNFRSF1A associated via death domain)
- NOD1 (nucleotide binding oligomerization domain containing 1)

Further genes annotated to more specific terms (5):
BCL2L1, MCL1, BAX, BCL2, RACK1
